Organism: Danio rerio
Source: ZFIN single-gene phenotypes, by affected structure or process
Aspect: zebrafish anatomy

Genes whose perturbation gives this phenotype (1):
- spi2 (Spi-2 proto-oncogene): (increased amount) spi2<hkz58/hkz58> ZDB-PUB-221001-3

Phenotype: myeloblast
The most primitive precursor in the granulocytic series, having fine, evenly distributed chromatin, several nucleoli, and a nongranular basophilic cytoplasm.
Identifier: ZFA:0009353
Synonyms: myeloblasts
Parent terms: is a anatomical entity; is a myeloid lineage restricted progenitor cell
